Relations of Homo sapiens ERBB4 in MSigDB transcription factor motif sets, through Pathway Commons

ERBB4 has its expression controlled by AR; CEBPB; CREB1; CRX; EN1; ESRRA; FOXF2; FOXO4; LEF1; MYB; MYOD1; MYOG; PBX1; POU2F1; SOX5; SP1; STAT5A; TCF3; VSX1; ZEB1; ZIC1.